Organism: Homo sapiens
Source: ChEA3 tissue library, retina
Content: genes co-expressed with the factor in samples of this tissue

Co-expressed genes (300):
RP11-347C18.1, ZNF729, RP11-967K21.2, RP11-408E1.1, GAPDHP51, RP11-983C2.1, MCM3, AC079305.5, PGAM1P2, SNRPGP8, RP11-301G21.1, RP11-275A14.1, RP3-406A7.1, RPS4XP17, TPH1, RP11-538P18.1, RPL7P5, RPSAP23, ATP5F1BP1, CTB-56J15.1, ASS1P6, TFF1, AP1B1P2, OR4D5, RPL34P33,
RP11-147K6.2, PRPS1P1, RP11-759L5.2, RP11-329A14.2, RP11-304C16.2, VDAC1P10, SPRR2F, C2orf69P1, LHX8, OR6M3P, CYCSP48, FRG1, RP11-28P17.3, ZNF679, RP6-29D12.3, SPATA31E1, RPS15AP25, RAC1P9, RP11-1180F24.3, RP11-304C16.3, RP11-451J24.1, RP11-543E8.2, CCNQP2, RPS23P7, CENPF,
RPS15AP9, AC092573.2, RP11-249C24.12, AC099535.4, NBPF20, RP11-315O8.1, ATP5PBP7, RP11-352B15.5, RP11-438F14.10, TRIM34, BRWD1P1, HSPA1B, MTND4LP21, TPRX1, ARL2BPP2, COX5BP1, VN1R76P, OR13H1, AC068137.13, RP11-672L10.5, RPSAP28, XTBD1P1, SLC25A5P8, TNPO1P2, ATP5MC2P1,
ARL6IP1P1, POTEJ, AC006445.6, RP11-524L6.2, TMEM225, MSH6, OR10G9, KRT89P, SRPK1, SMYD3, AC011155.1, AC108039.1, RPL36AP6, AC114755.4, BIRC8, KB-1205A7.1, RPL19P14, SDC4P, RP11-571E6.1, ZNF723, AC092170.1, C1DP2, RAD23BP2, RP11-204K16.1, RP4-803A2.1,
RP11-392C20.1, RP3-352A20.1, TOMM20P2, GMNN, RP13-75G22.1, ZNF98, ZNF676, H2AC17, RPS17P11, ZNF680P1, MTCL1P1, AMY1A, RPS8P3, ATP6V1E1P1, AC004920.2, RP4-580O19.2, MSH2, IMPDH1P11, PPEF1, CTD-3093M3.1, KCNT2, AC010492.2, SLC2A2, CPSF3, NUP153,
RP1-146I3.1, EIF5P1, WDR76, RP1-154J13.3, H2BC4, ZNF354B, RPL21P6, RP11-313E4.1, HELLS, RP11-129H15.4, BNIP3P36, H2BC5, TUBB4BP7, CTC-308K20.4, H3C2, INSM2, AKAP13, H2BC17, RPS4XP21, AC079112.1, OR10G8, H2AC13, CCNQP3, RP11-59O2.1, TAF1B,
OR2B2, CTC-661I16.2, PRIM2, CTD-2138O14.1, DTL, AC104389.31, FANCE, IGLVI-20, RARRES2P10, RP11-299H22.4, TUBB4BP5, VN1R69P, AHCTF1, DARS2, QRFPR, RP6-218J18.2, ALDH7A1P3, MT1P3, GS1-466O4.5, RARRES2P7, RPL36AP35, AC087651.1, AGGF1P7, AC002523.1, RP11-373A6.1,
DEK, GPLD1, MTRNR2L13, RP11-107C16.2, RP5-837J1.1, EXO1, H4C11, WDFY2, RP11-101B14.1, CDKAL1, RP5-1050K3.3, TBCAP1, LHX5, SGCD, RPS7P6, OR10G4, GPC5, RP11-1217F2.22, RP11-166J22.1, RP11-472F19.1, ABCF1, ROBO1, PPP6R2P1, XPO5, ST6GALNAC5,
RPSAP31, OR2W6P, OR10S1, RP1-62D2.4, RP11-716A19.3, CCNE2, TTN, H2AC11, OR2T10, UCK2, SELENOI, H2AC7, INTS7, C2orf69P2, NF1P3, RP11-109P14.8, LRPPRC, ATG16L2, OR2G6, AC009502.1, ZFYVE9P1, CHAC2, DHX57, RP11-305L7.5, KIFC1,
PTCH2, RP11-1217F2.1, CBX3P5, AARS2, RP1-50A13.1, RP11-369G6.2, TRPC5OS, SLC44A1, URB2, H4C3, LA16C-3G11.7, RP11-325P15.2, CTB-23I7.2, FANCL, PIN4P1, RP11-481K9.4, TJP3, KRT18P6, RP11-26F2.2, RP1-34B20.21, CARMIL1, ELOVL2, RP13-177J6.3, CHCHD4P5, CDC25A,
E2F3, MTND5P40, RPL17P51, H2BC8, H2BC13, IGDCC3, RP11-369J21.11, ZNF99, RP11-92C4.4, ATL2, CTA-714B7.4, H2BC12L, AC000077.2, RP11-76H14.5, OR1AA1P, COX11P1, GAPDHP63, RRM2, PTMAP8, RP4-724P12.1, UBBP1, BRCA2, GAPDHP54, TEX15, RP11-713H12.2,
RPL18P13, GAPDHP46, RP1-136J15.5, NOS1AP, H2AC4, RP1-179N16.3, MCM2, TRIM27, VDAC1P2, SUMO1P2, PRORSD1P, RP11-343B5.1, MRPL19, ZNF695, PNPT1, HNRNPMP1, H2AC15, RP1-154J13.2, H4C9, NPM1P43, NDUFAF4P4, H2BC15, RBM15, RP11-763B22.7, RP13-347D8.1

Transcription factor: MNX1 (motor neuron and pancreas homeobox 1)
